LIVER DISEASE, ALCOHOLIC, SUSCEPTIBILITY TO, 1
Homo sapiens, DisGeNET, all sources

UMLS: C2750441
Class: Finding

Score 0.1 to 0.3 (63):
ACADM, ACADVL, ACO1, ACTB, APOE, ATP5F1A, COL1A1, CYP2E1, CYP8B1, NQO1, EZH2, FOXO1, G6PD, GSR, HADHA, HMGCR, HP, IDE, IGF1, IGF1R, IL18, INSR, IRS1, JAK2, LEP,
LEPR, LPL, NFE2L2, ABCB1, PHYH, PON2, MAPK8, RARRES2, CCL2, CCL5, STAT3, TFRC, TLR4, TNF, UCP2, IRS2, ABCC3, ADIPOQ, MFN2, NR1H4, NR1H3, PGRMC1, PPARGC1A, ADAMTS13, SIRT2,
SIRT4, SIRT3, SIRT1, CIDEB, SIDT2, SIRT6, RETN, HAMP, ABCG5, ABCG8, PNPLA3, DGAT2, NLRP3
